Compounds and their targets, DGIdb
Organism: Homo sapiens
Each line gives the genes, then the name.

GRPR (inhibitor; GuideToPharmacology) -> [LEU14, ψ 13-14)]BOMBESIN
GRPR (inhibitor; GuideToPharmacology) -> [D-PRO4,D-TRP7,9,10]SUBSTANCE P (4-11)
GRPR (inhibitor; GuideToPharmacology) -> AM-37
GRPR (inhibitor; GuideToPharmacology) -> [(3-PH-PR6), HIS7,D-ALA11,D-PRO13,ψ13-14),PHE14]BOMBESIN-(6-14)
GRPR (inhibitor; GuideToPharmacology) -> [D-PHE6]BOMBESIN(6-13)METHYL ESTER
GRPR (inhibitor; GuideToPharmacology) -> [D-PHE6]BOMBESIN(6-13)PROPYLAMIDE
GRPR (inhibitor; GuideToPharmacology) -> AC-GRP-(20-26)-METHYLESTER
GRPR (inhibitor; GuideToPharmacology) -> [D-ARG1,D-TRP7,9,LEU11]SUBSTANCE P
GRPR (inhibitor; GuideToPharmacology) -> BAY86-7548
GRPR (inhibitor; GuideToPharmacology) -> [D-PHE6, STAT13, LEU14}BN(6-14)
GRPR (inhibitor; GuideToPharmacology); NMBR (inhibitor; GuideToPharmacology) -> PD 168368
GRPR (inhibitor; GuideToPharmacology); NMBR (inhibitor; GuideToPharmacology) -> PD 176252
GRPR (inhibitor; GuideToPharmacology); NMBR (inhibitor; GuideToPharmacology) -> D-NAL,CYS,TYR,D-TRP,ORN,VAL,CYS,NAL-NH2
GRPR (inhibitor; GuideToPharmacology); NMBR (inhibitor; GuideToPharmacology); BRS3 (inhibitor; GuideToPharmacology) -> BANTAG-1
GRPR (inhibitor; GuideToPharmacology, TTD) -> [D-TPI6, LEU13 ψ(CH2NH)-LEU14]BOMBESIN-(6-14)
GSC (inhibitor; ChEMBL) -> ANIDULAFUNGIN
GSC (inhibitor; ChEMBL) -> IBREXAFUNGERP CITRATE
GSC (inhibitor; ChEMBL) -> IBREXAFUNGERP
GSC (inhibitor; ChEMBL) -> MICAFUNGIN SODIUM
GSK3A (inhibitor; GuideToPharmacology); GSK3B (inhibitor; GuideToPharmacology) -> CHIR-98014
GSK3B (DTC) -> MANZAMINE A
GSK3B (DTC) -> BETA-SITOSTEROL
GSK3B (DTC) -> PALINURIN
GSK3B (DTC) -> PALBINONE
GSK3B (DTC) -> KRM-189
GSK3B (DTC) -> 30-NORHEDERAGENIN
GSK3B (DTC) -> SITOGLUSIDE
GSK3B (inhibitor; ChEMBL, GuideToPharmacology) -> ELRAGLUSIB
GSK3B (inhibitor; ChEMBL, GuideToPharmacology); IMPA1 (inhibitor; ChEMBL, GuideToPharmacology); GSK3A (inhibitor; ChEMBL) -> LITHIUM CARBONATE
GSK3B (inhibitor; ChEMBL, GuideToPharmacology, TdgClinicalTrial); GSK3A (TdgClinicalTrial) -> TIDEGLUSIB
GSK3B (inhibitor; GuideToPharmacology) -> GSK-3β INHIBITOR 3 [PMID: 25845281]
GSK3B (inhibitor; GuideToPharmacology) -> COMPOUND 4G [PMID: 2680437]
GSK3B (inhibitor; GuideToPharmacology) -> COMPOUND 5 [PMID: 19338355]
GSK3B (inhibitor; GuideToPharmacology) -> GSK-3BETA INHIBITOR II
GSK3B (inhibitor; GuideToPharmacology) -> GSK-3BETA INHIBITOR I
GSK3B (inhibitor; GuideToPharmacology) -> AZD2858
GSK3B (inhibitor; GuideToPharmacology) -> TWS119
GSK3B (inhibitor; GuideToPharmacology) -> LY2090314
GSK3B (inhibitor; GuideToPharmacology) -> COMPOUND 4-3 [PMID: 34027661]
GSK3B (inhibitor; GuideToPharmacology) -> IM-12
